positive regulation of cell-cell adhesion
Dictyostelium discoideum, Gene Ontology annotations

Any process that activates or increases the rate or extent of cell adhesion to another cell.

Identifier: GO:0022409
Synonyms: up regulation of cell-cell adhesion; up-regulation of cell-cell adhesion; upregulation of cell-cell adhesion
Parent terms: is a regulation of cell-cell adhesion; is a positive regulation of cell adhesion
Regulates: positively regulates cell-cell adhesion
Child terms with annotated genes: positive regulation of calcium-dependent cell-cell adhesion (1)
Aspect: biological process
Evidence codes: IMP mutant phenotype

Genes annotated directly (1):
- gpaH (G-protein subunit alpha 8): acts upstream of or within, IMP PMID:23665473

Further genes annotated to more specific terms (1):
rasG
